ZNF432 (zinc finger protein 432)
Homo sapiens, ChEA3 tissue library, upper GI

Content: genes co-expressed with the factor in samples of this tissue

Co-expressed genes (300):
KRT8P30, HMGB3P22, RP5-837I24.5, MSTN, RP11-79P5.10, RP11-366I13.3, HPR, RPL3P1, RP11-543E8.2, GOLGA8VP, RP11-366M4.11, AC012066.1, CTA-85E5.6, RP11-494K3.2, AC243756.1, ABCC11, ELL3, ZKSCAN5, PRUNE1, ZCCHC7, RP11-33B1.1, OPRL1, TCF24, RPL5P9, PANX2,
RPL18AP8, FO538757.1, HSD11B1L, RP11-209M4.1, SLC16A4, RPL12P42, SULT1C5P, RP11-305M3.2, C1orf105, PPP1R21, RP11-114H23.3, RP1-181J22.1, AP3M2, RPL12P8, PPIAL4E, MED8, ZNF876P, NEURL2, POU3F4, RP11-209A2.1, ACSM6, MTRNR2L5, R3HDML, MINAR2, ACOT1,
RP11-613M5.2, CTD-2021A8.3, PGRMC2, RP11-941H19.1, LRP4, FTLP3, GNB5, E2F3P2, WSB1, FMOD, MGAT4EP, THEMIS, RP11-234A1.1, FCHSD1, MIA2, MIDN, NOX4, SLC12A8, MSRB2, G0S2, ZNF843, EID2B, ZNF587B, CCDC142, MAIP1,
WASHC1, RPL23AP83, C4orf46, ADAMTSL5, VMO1, FUCA2, NMNAT1P1, RPS3AP30, RP11-326E7.1, USP8P1, PWWP3B, RP11-93K22.1, AC079922.2, SLC35F3, EIF5A2, ABCF3, SKP1P1, ZNF714, SLC25A28, FABP5P10, RBM22, STX10, RP11-175B9.3, EEF1A1P12, TADA1,
PHACTR4, RPS8, OTOG, LIN28B, RPS3AP49, GCA, FABP5P1, NDE1P2, SIGLEC15, ZIM2, PEX11G, TTR, TMIGD1, FAM43B, RP11-1070A24.1, ZFP82, TRPM6, IDH3B, PPP4R4, C16orf86, FNIP2, ACSL1, COL6A5, ITGA11, HSD17B2,
CDC73, CLDN11, RPL23AP46, TYK2, RP11-16F15.2, HELT, DAND5, PJA1, DPY19L2, H3C9P, EDNRB, PRKCD, RO60, MAEL, COX6B1P4, WDR35, EMC8, TSPYL2, BTBD17, FGD5, RP11-603J24.7, TENT4B, AP000705.8, ARHGEF39, RP11-366M4.15,
BTN2A3P, RPL21P38, SLC38A8, TARBP1, RPS20P5, LY6G5C, SETD4, ZBTB43, PAAF1, RP3-455J7.3, KLHL13, TSEN15P1, ANKRD7, BP-2168N6.3, RHCE, ANKK1, AC024560.3, RP11-100N21.1, AC006548.19, CDH10, HINT1P1, RP11-438J1.1, CCNG2, UCN3, NKX2-2,
RP11-170N16.1, RPL15P3, SLC27A1, DDX43, RGS7BP, OTUD6A, GIMAP6, DTX3, SGK3, CLUHP4, RPL21P66, GPR160, SALL1, TRIM24, IPCEF1, SPIB, ZDHHC14, RP11-644F5.10, ABCG2, RP11-69M1.4, JTBP1, RP11-621K7.1, ZNF487, TIMM8AP1, ABCC6,
C3orf38, SLC35E2B, TBL1X, RP11-572P18.1, C12orf42, RP11-211A18.1, RPL23AP89, MSL2, RP11-570L14.1, ELN, ZNF583, EPG5, EHD3, DNAJC17, INSM1, RPS4XP23, RPL12P25, PPP1R2B, SMIM24, ZNF184, REDIC1, BFSP1, PGM1, HECW2, GFRA1,
USP42, XPNPEP3, AC019129.1, HSPBAP1, ATG10, ZNF234, NEUROD1, RPL28, FN3K, ZNF669, GLUD2, TMEM161A, RPL5P34, GABRG2, UBAP1L, RP11-51L5.5, SOX12, RFX6, RP11-526A4.1, CCL19, GATB, GHRL, IL10RB, DPH6, HEPACAM2,
KCNE2, BTG2, GTF2IRD2B, CRX, PAQR7, RP11-382D8.5, MSH5, RP11-364B6.2, WASL, HSPA8P1, ACTR6, UVSSA, RBM39, HNMT, ITSN1, BHMT, PRMT8, CTA-242H14.1, RP11-151H2.3, BCORL1, VWA5B2, CLK1, RPL34P21, GALNTL5, PRP4K,
RPL34P33, RP11-730A19.5, CFAP96, BMF, ALDOC, MKKS, ECPAS, PLD3, SETD5, IGFBPL1, SC22CB-1E7.1, RP11-174O3.3, SRGAP2C, RBM47, AC009060.1, PML, FAM161A, TRIM73, ATP8B3, B4GALT4, NBPF8, DMAC2, KIAA1328, PCDHB9, RP11-1070B7.3
